Relations of Homo sapiens CHCHD1 in MSigDB transcription factor motif sets, through Pathway Commons

CHCHD1 has its expression controlled by AHR; NR1H3; RXRB.